Transcription factor: SKOR1 (SKI family transcriptional corepressor 1)
Species: Homo sapiens
Database: ChEA3 tissue library, brain
Content: genes co-expressed with the factor in samples of this tissue

Co-expressed genes (300):
RP5-874C20.8, PAX2, UNCX, MPIG6B, LHX1, RP5-827C21.1, SKOR2, ROBO3, EBF3, SCRT2, APC2, CTB-187L3.1, NNAT, CYP26B1, RP11-561N12.2, TUBB2B, SHROOM2, ARHGAP33, SBK1, DPYSL3, CELSR3, IGLON5, AC012354.8, L1CAM, ANO8,
CARM1, CELF3, HNRNPUP1, MANSC1, SEMA6C, KIF21B, KDM6B, BAHCC1, RGMB, STK11IP, INA, RPL21P17, PPP1R1A, LHX5, SCRT1, TUBB3, MATCAP1, CIC, ZFP1, PPP6R2, MAB21L1, LDB1, MAP6, MAST1, NANOS3,
CHD3, CACNG4, NSG1, RP11-429A20.2, CAMSAP3, B4GALNT4, GPC2, CTNS, MTCL2, NKX1-1, TRIM52, NCAM1, SREBF2, GRIN2D, CRMP1, EEF2, PDK2, CARMIL3, CCDC78, SAMD14, HCN4, ZIC1, ATN1, SLC32A1, H1-0,
MAB21L2, ACAP3, NRXN2, SEPTIN3, NYAP1, LRRC4B, NLGN2, NSG2, TMEM132A, RAI1, TFAP2B, MAST2, LENG8, DGKD, CACNA2D2, SLC35E2B, SMPD3, GPRIN1, RP11-452D12.1, HIGD1B, PRRC2A, PRRC2B, CTIF, GPSM1, GALNT2,
MAZ, ZMIZ1, GRIK5, GDI1, PLPPR3, DOC2B, TMEM63C, ADAMTS10, PTPRS, CELF5, ATCAY, RALGDS, DNER, TRIM67, CNTN2, GLUD1P2, EVL, WASH5P, PDPK1, SLC25A29, ACTL6B, PRR12, LIN7A, TLCD3B, DNAJB5,
PRR36, DGKQ, LURAP1L, CRTC1, DAB2IP, DDX17, PODXL2, SLC6A5, PDZD4, CNTFR, MTMR3, CHRNA4, CDK5R1, MAPT, DUSP26, BRSK2, ZNF182, FASN, CACNG7, C14orf132, DPYSL5, ZRSR2, TUBB2A, DCHS1, PACS1,
CBFA2T3, ZNF646, TNPO2, EIF4G2, TLR9, SBF1, PPFIA3, SLC9A3, GNG2, NXPH4, MYT1, CADM4, LMTK3, MAU2, EFNA2, DCAF15, TTYH3, ADGRL1, UBTF, DMPK, NUMA1, DOT1L, NMS, PABIR1, WDR82,
RPS27AP3, ATXN2L, TRIM63, FIMP1, GNB1, FSTL5, PTGER3, BARHL1, ADGRG1, CHGB, MAGED4, DTX3, PKD1P1, MAGED4B, NSFP1, FNDC5, WNK2, CLIP2, RUSC1, PLXNA1, MDGA1, RALGPS1, DAPK3, TMEM259, SPEG,
DBN1, AP2A1, PRRT2, RUSC2, TSSK5P, GNAS, TPSB2, NEURL4, BAG6, UBA1, EVI5L, C1QL4, AC007256.5, PCBP4, PBX3, ZNF821, DNAJC4, TMEM151B, MAP4, CACNA1H, KIF3C, NISCH, CITED2, KCNQ2, SPRED3,
SNRNP70, FRAT1, PLXNB1, FBXL19, AGAP14P, PKD1, RBFOX2, PCDHGC4, ZMIZ2, DUSP8, GPR45, MACO1, PIGG, KMT5B, ABLIM3, PRRT4, FAM131B, GIGYF1, RASA4, PIP5K1C, PACS2, MAPK8IP3, LLGL1, SEMA3F, GGT7,
LHFPL4, CELSR2, SPTBN2, ASIC1, SRCIN1, KLC1, FAM168A, KIF1A, HIP1R, ANAPC2, USF2, RAB11B, ZC3H7B, YWHAQ, EN2, ZSWIM8, PPP2R5B, CASTOR3P, CDH24, ATP1A3, SUN2, OBSCN, SPPL2B, RP11-5A19.5, PLCG1,
STRN4, DLG4, BRSK1, NOVA2, MTSS2, AGRN, PRAP1, SHANK1, SYT13, PLEKHG5, RUSF1, PLPPR2, CADM3, NPIPA1, FAM171A2, RASA4B, DCAF11, RP11-288H12.3, VANGL2, VSTM2L, APBA2, PTOV1, PIP4K2B, MVB12B, GPRIN2
